# 15930270-Table2

Organism: Homo sapiens
Source: Harmonizome dataset GeneSigDB Published Gene Signatures
Set type: PubMedID
Association: gene-PubMedID associations by PubMedID of publication reporting gene signature
Measurement: association by data aggregation

Genes (27):
ACTA2, ANXA4, APLP1, CCNG1, CDKN1A, COL11A1, COL4A5, COPZ2, CUL4B, DDB2, FDXR, GAMT, KCNN2, MFGE8, NLK, PDE5A, PSG5, PSTPIP2, RGS20, SERPINE1, TAGLN, THBS3, TIGAR, TM7SF2, TNFRSF10B,
TNFRSF10D, UGCG

Study: PMID:15930270
Link: http://genesigdb.org/genesigdb/signaturedetail.jsp?signatureId=15930270-Table2
